Set: GATA2 (human)
Organism: Homo sapiens
Source: Enrichr library TRANSFAC and JASPAR PWMs (part 2 of 4)
Set type: genes with a predicted binding motif of a transcription factor near the promoter
Resource: http://jaspar.genereg.net/html/DOWNLOAD/

Genes, continued:
FAR2, FARP2, FAS, FAS-AS1, FASLG, FASTK, FASTKD2, FASTKD4, FAT2, FAXDC2, FBH1, FBL, FBLN2, FBLN7, FBN2, FBP1, FBXL12, FBXL22, FBXL3, FBXL4, FBXL8, FBXL9P, FBXO10, FBXO15, FBXO16,
FBXO22, FBXO22OS, FBXO25, FBXO30, FBXO32, FBXO34, FBXO38, FBXO39, FBXO40, FBXO44, FBXO5, FBXO7, FBXO9, FBXW10B, FBXW12, FBXW4, FBXW7, FBXW8, FCER1G, FCGBP, FCGR1BP, FCGR1CP, FCGR2A, FCGR3A, FCGR3B,
FCGRT, FCHO1, FCMR, FCN1, FCRL2, FCRL3, FCRL6, FCRLB, FCSK, FDFT1, FDPS, FDPSP2, FDX1, FDX2, FDXR, FEN1, FER, FER1L4, FER1L5, FER1L6, FERMT3, FERRY3, FEZ1, FEZ2, FGB,
FGD1, FGD3, FGD6, FGF1, FGF12, FGF13, FGF14, FGF16, FGF19, FGF20, FGF3, FGF4, FGF5, FGF7, FGF7P6, FGF8, FGF9, FGFBP1, FGFR1, FGFR2, FGFR3, FGGY, FGR, FH, FHAD1,
FHIP2A, FHIP2B, FHL1, FHL2, FHL5, FHOD3, FIBCD1, FICD, FIGNL2, FILIP1L, FIMP1, FKBP11, FKBP14, FKBP1AP1, FKBP1B, FKBP2, FKBP3, FKBP4, FKBP9P1, FKBPL, FKRP, FKSG29, FKTN, FLG, FLG2,
FLI1, FLJ13439, FLJ20518, FLJ30679, FLJ31662, FLJ32224, FLJ36000, FLJ37201, FLJ39582, FLJ40852, FLJ41941, FLJ44635, FLJ45445, FLJ45983, FLJ46257, FLNC, FLOT1, FLRT1, FLT3, FLVCR2, FLYWCH1, FLYWCH2, FMNL1, FMO1, FMO2,
FMO3, FMO5, FMO6P, FMR1, FN3K, FNBP1L, FNDC3A, FNDC3B, FNDC4, FNDC5, FNDC7, FNIP1, FOCAD, FOLH1, FOXA1, FOXA2, FOXA3, FOXB2, FOXC1, FOXC2, FOXD1, FOXD4L1, FOXD4L6, FOXE1, FOXE3,
FOXF1, FOXG1, FOXI1, FOXJ2, FOXK2, FOXL2, FOXN3-AS2, FOXN4, FOXO3, FOXP1, FOXQ1, FOXR1, FOXR2, FOXRED1, FOXRED2, FOXS1, FPGT, FPGT-TNNI3K, FPR2, FRA10AC1, FRAT1, FREM1, FRG1BP, FRG2C, FRMD1,
FRMD3, FRMD4B, FRMD5, FRMD6, FRMD7, FRMD8P1, FRMPD2, FRS2, FRS3, FRY, FRYL, FSCB, FSCN1, FSD1L, FSHR, FSTL1, FSTL5, FTCD, FTMT, FUCA2, FUNDC2, FUS, FUT2BP, FUT4, FUT6,
FUT9, FXYD1, FXYD2, FXYD5, FXYD6, FXYD6-FXYD2, FYB1, FYCO1, FYN, FYRD1, FYTTD1, FZD10-AS1, FZD2, FZD3, FZD6, FZD7, FZR1, G0S2, G2E3, G3BP2, GAB2, GABARAP, GABARAPL2, GABBR2, GABPA,
GABPB1, GABPB1-IT1, GABRA1, GABRA2, GABRA4, GABRA5, GABRA6, GABRB3, GABRR2, GABRR3, GAD2, GADL1, GAGE10, GAGE12F, GAK, GAL, GAL3ST2, GAL3ST3, GAL3ST4, GALC, GALE, GALK1, GALK2, GALNT1, GALNT11,
GALNT12, GALNT14, GALNT16, GALNT4, GALNTL5, GALR2, GALT, GAMT, GAN, GANC, GAP43, GAPDHS, GAREM2, GARIN2, GARIN3, GARIN4, GARIN5A, GARIN6, GARNL3, GART, GAS6, GAS7, GAS8-AS1, GASK1B, GAST,
GATA2, GATB, GATM, GBA1LP, GBA2, GBA3, GBF1, GBP1, GBP4, GBX1, GC, GCAT, GCC1, GCFC2, GCH1, GCLC, GCLM, GCNT1, GCNT2, GDA, GDAP1, GDAP1L1, GDF5, GDF9, GDI2,
GDNF, GDPD1, GDPD5, GEMIN2, GEMIN5, GEMIN7, GEN1, GET1, GET4, GFAP, GFER, GFI1, GFM1, GFM2, GFOD1, GFOD2, GFPT2, GFRA1, GFRA2, GFRA4, GGA1, GGA3, GGCT, GGH, GGPS1,
GGT1, GGT5, GGT6, GGT8P, GGTLC1, GGTLC2, GHITM, GHR, GHRH, GHRHR, GHRL, GID8, GIMAP1, GIMAP1-GIMAP5, GIMAP2, GIMAP8, GINS2, GINS3, GIP, GIPC2, GIT1, GIT2, GJA1, GJA10, GJA3,
GJA4, GJA5, GJA8, GJA9, GJA9-MYCBP, GJB2, GJB3, GJB4, GJB7, GJC1, GJC3, GJD2, GK2, GKAP1, GKN1, GLB1, GLB1L, GLCE, GLDC, GLDN, GLG1, GLIPR1, GLIPR1L2, GLIS1, GLIS3,
GLIS3-AS1, GLMN, GLOD4, GLOD5, GLP2R, GLRA3, GLRA4, GLRB, GLT1D1, GLT6D1, GLT8D1, GLT8D2, GLUD1, GLUD2, GLYATL1, GLYATL2, GLYCAM1, GMCL1, GMDS, GMEB2, GMFB, GMIP, GML, GMPPA, GMPR,
GMPR2, GNA11, GNA14, GNAI3, GNAL, GNAO1, GNAO1-AS1, GNAS, GNAZ, GNB1, GNB3, GNB4, GNB5, GNE, GNG11, GNG4, GNG7, GNGT1, GNGT2, GNL1, GNL2, GNL3, GNL3L, GNPDA1, GNPDA2,
GNPTG, GNRH1, GNRH2, GNRHR, GNS, GOLGA2P5, GOLGA3, GOLGA4, GOLGA5, GOLGA6A, GOLGA6B, GOLGA6C, GOLGA6D, GOLGA6L1, GOLGA6L10, GOLGA6L5P, GOLGA6L6, GOLGA6L9, GOLGA8A, GOLGA8B, GOLGA8IP, GOLGB1, GOLM1, GOLM2, GON4L,
GORAB, GORASP1, GORASP2, GP1BB, GP2, GP5, GPAA1, GPANK1, GPAT2, GPAT3, GPAT4, GPATCH2L, GPATCH4, GPC1, GPC3, GPC4, GPC5, GPCPD1, GPD1, GPD1L, GPD2, GPER1, GPHRA, GPHRB, GPM6A,
GPM6B, GPN1, GPNMB, GPR101, GPR119, GPR132, GPR135, GPR137, GPR137B, GPR137C, GPR139, GPR148, GPR149, GPR15, GPR158, GPR160, GPR161, GPR174, GPR183, GPR19, GPR26, GPR3, GPR33, GPR35, GPR39,
GPR52, GPR6, GPR62, GPR75, GPR75-ASB3, GPR85, GPR87, GPRASP1, GPRASP3, GPRC5B, GPRIN3, GPS1, GPSM3, GPT, GPT2, GPX1, GPX2, GPX4, GPX6, GPX7, GRAMD1B, GRAMD1C, GRAMD4, GRAP, GRB10,
GRB2, GRB7, GREB1, GREM1, GRHL3, GRIA2, GRIA3, GRIA4, GRIK1, GRIK1-AS2, GRIK2, GRIK3, GRIN2A, GRIN2D, GRK1, GRK2, GRK6, GRM3, GRM5, GRM7, GRM8, GRN, GRP, GRPEL2, GRPR,
GSAP, GSC, GSDMB, GSDMD, GSDME, GSK3B, GSKIP, GSN, GSPT2, GSR, GSTA1, GSTA2, GSTA7P, GSTK1, GSTM2, GSTO1, GSTO2, GSTP1, GSTZ1, GSX2, GTF2A1, GTF2E1, GTF2F2, GTF2H2, GTF2H2B,
GTF2H2C, GTF2H2C_2, GTF2H5, GTF2IRD2P1, GTF3A, GTF3C3, GTF3C4, GTF3C6, GTPBP10, GTPBP3, GTPBP4, GTPBP6, GTPBP8, GTSE1-DT, GTSF1, GUCA1C, GUCA2B, GUCD1, GUCY1A1, GUCY1A2, GUCY1B1, GUCY1B2, GUCY2C, GUCY2F, GUK1,
GUSBP1, GUSBP4, GVINP1, GYG2, GYG2P1, GYPB, GYPC, GYPE, GYS1, GZF1, GZMB, GZMH, GZMK, H1-0, H1-10, H1-4, H1-7, H1-9P, H19, H2AB1, H2AB2, H2AB3, H2AC12, H2AC15, H2AC16,
H2AC17, H2AC18, H2AC19, H2AC20, H2AC25, H2AC4, H2AX, H2AZ1, H2AZ2, H2BC12, H2BC15, H2BC18, H2BC21, H2BC4, H2BC5, H2BP1, H2BW2, H2BW4P, H3-4, H3C13, H3C14, H3C15, H3C3, H3C6, H3C7,
H4C13, H4C14, H4C15, H4C16, H4C3, H4C6, HAAO, HABP2, HABP4, HACD4, HACE1, HACL2, HAGH, HAL, HAMP, HAND2-AS1, HAO1, HAPLN2, HAPSTR1, HAR1A, HAS1, HAS3, HAUS2, HAUS4, HAVCR1,
HBB, HBG1, HBG2, HBII-52-46, HBM, HBP1, HBQ1, HBS1L, HBZ, HCAR1, HCAR2, HCCS, HCG11, HCG18, HCG22, HCG26, HCG2P7, HCG4, HCG4B, HCG9, HCK, HCLS1, HCN1, HCP5, HCRT,
HCRTR2, HDAC2, HDAC3, HDAC9, HDDC2, HDGFL2, HDHD2, HDHD5, HDHD5-AS1, HDIP1, HEATR3, HEATR4, HECTD1, HECTD3, HECW1, HECW2, HEG1, HELLS, HELQ, HELT, HEMGN, HENMT1, HEPACAM2, HERC1, HERC2,
HERC2P2, HERC2P3, HERC5, HERPUD2, HES4, HES6, HESX1, HEXA, HEXB, HEXD, HEXIM1, HEXIM2, HEY1, HFE, HFM1, HGC6.3, HGD, HHAT, HHATL, HHEX, HIBADH, HIC1, HIF1A, HIGD1A, HIGD1B,
HIGD1C, HIGD2B, HIKESHI, HILPDA, HINT1, HINT2, HIP1, HIP1R, HIPK2, HIRA, HIVEP1, HIVEP3, HJV, HK1, HK3, HKDC1, HLA-C, HLA-DMB, HLA-DOB, HLA-DPA1, HLA-DPB1, HLA-DQA2, HLA-DQB1, HLA-DRA, HLA-DRB1,
HLA-DRB3, HLA-E, HLA-F, HLA-G, HLA-J, HLA-L, HLTF, HLX, HMCES, HMG20A, HMG20B, HMGB1, HMGB2, HMGB3, HMGB4, HMGCR, HMGCS1, HMGCS2, HMGXB3, HMOX2, HMSD, HMX1, HMX2, HNF1A, HNF4A,
HNRNPA0, HNRNPA1L2, HNRNPA1P10, HNRNPC, HNRNPD, HNRNPDL, HNRNPF, HNRNPLL, HNRNPUL2, HNRNPUL2-BSCL2, HOGA1, HOMER1, HOMER2, HOMER3, HOOK1, HOOK2, HOPX, HORMAD2, HOTTIP, HOXA11, HOXA2, HOXA3, HOXA5, HOXB1, HOXC11,
HOXC12, HOXC4, HOXC5, HOXC6, HOXC8, HOXD8, HP1BP3, HPS3, HPS4, HPS5, HPSE, HPVC1, HPYR1, HRCT1, HRG, HRH1, HRK, HRNR, HS1BP3, HS3ST1, HS3ST2, HS3ST3A1, HS6ST1, HS6ST2, HSBP1,
HSD11B1, HSD11B1L, HSD11B2, HSD17B1, HSD17B13, HSD17B8, HSD3BP4, HSF1, HSF2BP, HSF5, HSFY1, HSFY1P1, HSFY2, HSP90AA1, HSP90AA4P, HSP90AB1, HSP90AB2P, HSP90B1, HSP90B3P, HSPA12A, HSPA13, HSPA1A, HSPA1L, HSPA2, HSPA4,
HSPA5, HSPA7, HSPA8, HSPA9, HSPB7, HSPB8, HSPD1, HSPH1, HTATIP2, HTATSF1, HTN1, HTR1D, HTR1E, HTR2C, HTR3A, HTR3C, HTR3D, HTR4, HTR7, HTRA2, HTRA3, HUNK, HVCN1, HYAL1, HYAL3,
HYAL6P, HYDIN, HYLS1, HYPK, IARS1, IBA57, ICA1, ICA1L, ICAM1, ICAM5, ICOS, ICOSLG, ID2, ID3, ID4, IDH1, IDH3A, IDI1, IDI2-AS1, IER2, IFI16, IFI27L1, IFIT1, IFIT2, IFIT3,
IFITM2, IFITM3, IFITM4P, IFNA17, IFNA2, IFNA21, IFNA22P, IFNA4, IFNA5, IFNA6, IFNA7, IFNAR2, IFNE, IFNGR1, IFNGR2, IFNL1, IFNW1, IFRD1, IFRD2, IFT122, IFT172, IFT20, IFT22, IFT25, IFT27,
IFT54, IFT57, IGDCC4, IGF2-AS, IGF2BP2-AS1, IGFALS, IGFBP1, IGFBP2, IGFBP3, IGFBP5, IGFBP6, IGFBP7, IGFBPL1, IGFL2, IGFL3, IGFL4, IGFN1, IGLL5, IGSF1, IGSF10, IGSF11, IGSF21, IGSF5, IGSF6, IGSF9B,
IHO1, IKBKG, IKZF2, IKZF3, IKZF5, IL10RA, IL11RA, IL12A, IL12B, IL12RB2, IL15, IL15RA, IL16, IL17F, IL17RD, IL17REL, IL18, IL18BP, IL19, IL1A, IL1R1, IL1R2, IL1RAP, IL2, IL20,
IL20RA, IL20RB, IL21, IL21R, IL22, IL22RA1, IL24, IL25, IL26, IL27, IL27RA, IL2RA, IL32, IL33R, IL34, IL36A, IL36G, IL36R, IL38, IL3RA, IL4I1, IL5, IL7, IL7R, IL9,
IL9R, ILK, ILRUN, IMMP1L, IMPDH1, IMPDH2, IMPG2, INAFM1, INAVA, ING2, ING3, ING4, INKA2, INO80E, INPP1, INPP4A, INPP5D, INPP5K, INS, INS-IGF2, INSC, INSIG1, INSIG2, INSL4, INSL5,
INSL6, INSM2, INSYN2A, INSYN2B, INTS10, INTS14, INTS15, INTS3, INTS8, INTS9, INTU, IP6K1, IPCEF1, IPO11, IPO8, IPO9, IQCF1, IQCF5, IQCF6, IQCH, IQCK, IQGAP3, IQSEC1, IQSEC2, IQSEC3,
IQUB, IRAK3, IRAK4, IRF1, IRF2, IRF2BP1, IRF2BPL, IRF5, IRF6, IRGQ, IRS4, IRX2, IRX3, IRX4, ISCU, ISG15, ISG20, ISG20L2, ISLR, ISOC2, ITCH, ITFG2, ITGA4, ITGA6, ITGA8,
ITGAD, ITGAL, ITGAX, ITGB1, ITGB1BP1, ITGB1BP2, ITGB3BP, ITGB4, ITGB6, ITGBL1, ITIH1, ITIH5, ITIH6, ITLN1, ITM2A, ITM2C, ITPK1-AS1, ITPKA, ITPR1, ITPR3, ITPRID1, ITPRIPL1, ITSN1, ITSN2, IVD,
IVL, IWS1, IZUMO1, IZUMO2, JADE1, JADE2, JAK2, JAKMIP2, JAKMIP3, JAML, JAZF1, JCHAIN, JDP2, JMJD1C, JMJD6, JMJD8, JPH1, JPH3, JPT1, JPT2, JTB, JUND, KAAG1, KALRN, KANK1,
KANK2, KANSL1, KAT14, KAT2A, KAT6B, KATNAL1, KATNB1, KATNBL1, KAZN, KBTBD12, KBTBD3, KBTBD8, KCMF1, KCNAB1, KCNAB2, KCNC1, KCNC2, KCND1, KCNE1, KCNE4, KCNF1, KCNG1, KCNG2, KCNH2, KCNH3,
KCNH5, KCNH6, KCNIP2, KCNIP4, KCNIP4-IT1, KCNJ1, KCNJ11, KCNJ12, KCNJ14, KCNJ15, KCNJ16, KCNJ18, KCNJ3, KCNJ4, KCNJ5, KCNJ5-AS1, KCNJ6, KCNJ9, KCNK10, KCNK13, KCNK17, KCNK2, KCNK4, KCNK5, KCNMB1,
KCNMB2, KCNMB3, KCNN1, KCNN2, KCNN3, KCNQ2, KCNQ3, KCNQ5, KCNV2, KCTD1, KCTD10, KCTD11, KCTD12, KCTD16, KCTD18, KCTD19, KCTD2, KCTD3, KCTD4, KCTD6, KCTD7, KCTD8, KDELR2, KDM3A, KDM4B,
KDM4E, KDM5B, KDM5C, KDM6B, KDM8, KDR, KEL, KHDC1, KHDC1L, KHDC4, KHDRBS1, KHDRBS2, KHNYN, KHSRP, KIAA0040, KIAA0232, KIAA0319, KIAA0408, KIAA0513, KIAA0930, KIAA1549L, KIAA1614, KIAA1958, KIDINS220, KIF11,
KIF12, KIF13A, KIF14, KIF15, KIF16B, KIF19, KIF20B, KIF21B, KIF22, KIF23, KIF26B, KIF27, KIF3C, KIF5B, KIF7, KIFAP3, KIFBP, KIFC1, KIR2DL2, KIR2DL3, KIR2DL4, KIR2DS2, KIR3DL1, KIR3DL2, KISS1,
KIT, KITLG, KLC1, KLC2, KLC4, KLF11, KLF12, KLF15, KLF16, KLF17, KLF3, KLF3-AS1, KLF4, KLF6, KLF7, KLF8, KLHDC10, KLHDC2, KLHDC3, KLHDC4, KLHDC7B, KLHDC8A, KLHDC8B, KLHL12, KLHL13,
KLHL14, KLHL15, KLHL17, KLHL18, KLHL20, KLHL22, KLHL23, KLHL25, KLHL26, KLHL29, KLHL31, KLHL34, KLHL36, KLHL38, KLHL4, KLHL42, KLK1, KLK10, KLK11, KLK13, KLK2, KLK4, KLK7, KLRA1P, KLRB1,
KLRC1, KLRC3, KLRC4, KLRC4-KLRK1, KLRD1, KLRF1, KLRF2, KMT2A, KMT5B, KNCN, KNOP1, KNSTRN, KPNA3, KPNB1, KRABD4, KRI1, KRIT1, KRT10-AS1, KRT12, KRT13, KRT15, KRT16P2, KRT16P3, KRT17, KRT19,
KRT19P2, KRT2, KRT25, KRT28, KRT31, KRT32, KRT34, KRT35, KRT38, KRT71, KRT72, KRT81, KRT84, KRTAP1-3, KRTAP10-11, KRTAP12-1, KRTAP12-2, KRTAP12-4, KRTAP13-1, KRTAP13-4, KRTAP16-1, KRTAP19-2, KRTAP19-4, KRTAP19-7, KRTAP2-4,
KRTAP20-4, KRTAP21-1, KRTAP21-2, KRTAP22-1, KRTAP25-1, KRTAP26-1, KRTAP27-1, KRTAP3-1, KRTAP3-2, KRTAP3-3, KRTAP4-1, KRTAP4-11, KRTAP4-12, KRTAP4-4, KRTAP4-9, KRTAP5-1, KRTAP5-10, KRTAP5-11, KRTAP5-2, KRTAP5-6, KRTAP6-1, KRTAP6-2, KRTAP6-3, KRTAP7-1, KRTCAP2,
KRTCAP3, KYAT1, KYAT3, L3MBTL1, L3MBTL4, LACC1, LACRT, LACTB, LACTB2, LALBA, LAMA3, LAMB2, LAMC1, LAMC3, LAMTOR1, LAMTOR3, LANCL1, LANCL2, LAPTM4A, LAPTM5, LARGE1, LARP1, LAT, LAT2, LATS1,
LATS2, LBH, LBP, LBR, LBX1-AS1, LBX2, LCA5, LCA5L, LCE1B, LCE1C, LCE1D, LCE2C, LCE2D, LCE3B, LCE3C, LCE5A, LCE6A, LCK, LCLAT1, LCMT1, LCN1, LCNL1, LCOR, LCORL, LCP1,
LDAF1, LDB1, LDB2, LDB3, LDHA, LDHAL6B, LDHD, LDLRAD1, LEF1, LEFTY1, LEKR1, LELP1, LEMD2, LEMD3, LENEP, LENG8, LENG9, LEP, LEPR, LEPROT, LEPROTL1, LETM2, LFNG, LGALS13, LGALS14,
LGALS16, LGALS8, LGALS9, LGI1, LGMN, LGR6, LHB, LHCGR, LHFPL1, LHFPL2, LHFPL3, LHPP, LHX4, LHX5, LHX6, LHX8, LIAT1, LIF, LIFR, LIG1, LIG3, LILRA3, LILRA4, LILRA5, LILRB5,
LILRP2, LIMA1, LIMCH1, LIMD1, LIMD2, LIME1, LIMK2, LIMS1, LIMS3, LIMS3-LOC440895, LIN28A, LIN28B, LIN54, LIN7A, LIN7C, LINC00092, LINC00113, LINC00163, LINC00173, LINC00207, LINC00239, LINC00240, LINC00254, LINC00293, LINC00294,
LINC00314, LINC00319, LINC00324, LINC00339, LINC00472, LINC00473, LINC00474, LINC00477, LINC00488, LINC00518, LINC00526, LINC00548, LINC00574, LINC00588, LINC00593, LINC00597, LINC00612, LINC00619, LINC00626, LINC00652, LINC00685, LINC00852, LINC00954, LINC01061, LINC01138,
LINC01465, LINC01548, LINC01553, LINC01555, LINC01559, LINC01565, LINC01590, LINC01600, LINC01816, LINC01963, LINC02145, LINC02167, LINC02393, LINC02716, LINC02860, LINC02877, LINC02880, LINC02897, LINC02903, LINC02909, LINC03124, LINC03147, LINGO2, LINGO3, LINS1,
LIPA, LIPJ, LIPK, LIPM, LIPT2, LITAF, LIX1, LIX1L, LLPH, LMAN1L, LMBRD1, LMBRD2, LMNA, LMNB1, LMNTD1, LMO1, LMO2, LMO3, LMO4, LMO7, LMOD1, LMTK2, LNX2, LOC100101938, LOC100125556,
LOC100126784, LOC100127983, LOC100128054, LOC100128071, LOC100128081, LOC100128098, LOC100128164, LOC100128239, LOC100128288, LOC100128361, LOC100128977, LOC100129034, LOC100129046, LOC100129066, LOC100129316, LOC100129407, LOC100129427, LOC100129518, LOC100129550, LOC100129620, LOC100129636, LOC100129716, LOC100129726, LOC100129858, LOC100129917,
LOC100129961, LOC100130015, LOC100130093, LOC100130148, LOC100130155, LOC100130264, LOC100130452, LOC100130705, LOC100130894, LOC100130954, LOC100131067, LOC100131138, LOC100131257, LOC100131320, LOC100131347, LOC100131801, LOC100132062, LOC100132077, LOC100132111, LOC100132247, LOC100132273, LOC100132287, LOC100132288, LOC100132352, LOC100132526,
LOC100132963, LOC100133050, LOC100133091, LOC100133161, LOC100133308, LOC100133315, LOC100133331, LOC100133461, LOC100133545, LOC100133991, LOC100134259, LOC100169752, LOC100190938, LOC100190940, LOC100192204, LOC100192378, LOC100192379, LOC100192426, LOC100216001, LOC100233156, LOC100268168, LOC100270710, LOC100270746, LOC100270804, LOC100271702,
LOC100271874, LOC100272217, LOC100287010, LOC100287042, LOC100287216, LOC100287632, LOC100287722, LOC100287814, LOC100287879, LOC100288524, LOC100288974, LOC100289019, LOC100289187, LOC100289341, LOC100289361, LOC100289410, LOC100289473, LOC100289511, LOC100289650, LOC100294145, LOC100302640, LOC100302650, LOC100303728, LOC100329109, LOC100329135,
LOC100379224, LOC100422737, LOC100499177, LOC100499183, LOC100499194, LOC100499227, LOC100499405, LOC100499467, LOC100500938, LOC100505478, LOC100505832, LOC100505964, LOC100506085, LOC100506144, LOC100506421, LOC100506462, LOC100506548, LOC100506581, LOC100507032, LOC100507178, LOC100507217, LOC100507391, LOC100527964, LOC113230, LOC115110,
LOC121456, LOC121952, LOC127841, LOC144438, LOC144486, LOC145474, LOC145820, LOC149134, LOC149773, LOC150185, LOC150197, LOC150527, LOC150786, LOC150992, LOC151162, LOC151174, LOC151300, LOC152217, LOC152225, LOC153684, LOC154860, LOC154872, LOC155060, LOC158376, LOC158435,
LOC1720, LOC200726, LOC202181, LOC202781, LOC220906, LOC220980, LOC221122, LOC221442, LOC222699, LOC253039, LOC254128, LOC254312, LOC254559, LOC255167, LOC255512, LOC256880, LOC257358, LOC283033, LOC283038, LOC283089, LOC283143, LOC283299, LOC283440, LOC283663, LOC283688,
LOC283693, LOC283731, LOC283867, LOC283888, LOC283914, LOC283922, LOC284009, LOC284023, LOC284215, LOC284232, LOC284294, LOC284551, LOC284661, LOC284788, LOC284798, LOC284837, LOC285103, LOC285205, LOC285326, LOC285370, LOC285401, LOC285419, LOC285441, LOC285484, LOC285547,
LOC285593, LOC285626, LOC285692, LOC285735, LOC285796, LOC286083, LOC286114, LOC286238, LOC338588, LOC339240, LOC339290, LOC339535, LOC339568, LOC339788, LOC340094, LOC340107, LOC340515, LOC344595, LOC344967, LOC347411, LOC348021, LOC348926, LOC349408, LOC375190, LOC386758,
LOC387646, LOC388242, LOC388630, LOC388692, LOC388796, LOC388942, LOC388948, LOC389023, LOC389247, LOC389333, LOC389493, LOC389705, LOC389765, LOC389791, LOC390858, LOC392196, LOC392232, LOC399753, LOC399815, LOC399881, LOC400084, LOC400238, LOC400643, LOC400655, LOC400657,
LOC400685, LOC400804, LOC400891, LOC400940, LOC400958, LOC401134, LOC401233, LOC401242, LOC401980, LOC404266, LOC439949, LOC439994, LOC440028, LOC440104, LOC440117, LOC440173, LOC440300, LOC440335, LOC440461, LOC440563, LOC440600, LOC440896, LOC440900, LOC441025, LOC441177,
LOC441204, LOC441455, LOC441495, LOC442028, LOC442459, LOC442497, LOC493754, LOC494141, LOC541471, LOC574538, LOC595101, LOC613037, LOC613038, LOC641518, LOC642587, LOC642597, LOC642846, LOC643542, LOC643650, LOC643923, LOC644172, LOC644246, LOC644538, LOC644714, LOC645166,
LOC645212, LOC645277, LOC645332, LOC645513, LOC645676, LOC645752, LOC646168, LOC646214, LOC646268, LOC646508, LOC646627, LOC646851, LOC646870, LOC646982, LOC647012, LOC647107, LOC648691, LOC648809, LOC648987, LOC650226, LOC650293, LOC650623, LOC653075, LOC653113, LOC653486,
LOC653653, LOC654342, LOC654433, LOC728129, LOC728190, LOC728264, LOC728276, LOC728377, LOC728460, LOC728554, LOC728613, LOC728640, LOC728730, LOC728739, LOC728743, LOC728752, LOC728758, LOC728853, LOC728855, LOC728875, LOC728989, LOC729013, LOC729082, LOC729375, LOC729467,
LOC729513, LOC729603, LOC729609, LOC729862, LOC729966, LOC729991, LOC730005, LOC730101, LOC730159, LOC730227, LOC730755, LOC731275, LOC731424, LOC731779, LOC731789, LOC84856, LOC90246, LOC91316, LOC92249, LOC92659, LOC92973, LOC93432, LONP1, LONP2, LONRF1,
LOX, LOXHD1, LOXL4, LPAR3, LPAR5, LPAR6, LPCAT3, LPCAT4, LPGAT1, LPIN1, LPIN3, LRATD1, LRCH1, LRCH3, LRFN1, LRFN2, LRFN4, LRFN5, LRGUK, LRIF1, LRIG3, LRIT3, LRMDA, LRP1, LRP1B,
LRP2BP, LRP3, LRP5L, LRP6, LRR1, LRRC1, LRRC10, LRRC10B, LRRC15, LRRC19, LRRC2, LRRC20, LRRC25, LRRC27, LRRC28, LRRC3, LRRC37A, LRRC37A2, LRRC37B, LRRC37BP1, LRRC3B, LRRC4, LRRC43, LRRC47, LRRC49,
LRRC4B, LRRC4C, LRRC58, LRRC59, LRRC61, LRRC7, LRRC73, LRRC74A, LRRC8B, LRRC8C-DT, LRRC8D, LRRCC1, LRRK2, LRRN1, LRRN2, LRRN3, LRRN4CL, LRRTM1, LRRTM3, LRTM1, LRTM2, LRTM3, LSM10, LSM2, LSM5,
LSM7, LSMEM2, LSP1, LSR, LSS, LTA4H, LTB4R2, LTBP1, LTBP2, LTBP3, LTBP4, LTBR, LTF, LTO1, LURAP1, LUZP2, LUZP6, LVRN, LY6D, LY6G5B, LY6G6C, LY6K, LY6S-AS1, LY86-AS1, LYG2,
LYL1, LYLDT1, LYN, LYPD1, LYPD5, LYPD6, LYPD6B, LYPLA1, LYPLA2, LYPLAL1, LYRM1, LYRM2, LYRM7, LYSET, LYSMD3, LYSMD4, LYST, LYZL1, LYZL2, LYZL4, LYZL6, M1AP, M6PR, MAB21L3, MACC1,
MACF1, MACIR, MACO1, MACROH2A1, MADCAM1, MADD, MAEA, MAF, MAFA, MAFF, MAFG, MAFIP, MAGEA11, MAGEA3, MAGEA4, MAGEA5P, MAGEA6, MAGEA8, MAGEB10, MAGEB16, MAGEB18, MAGEB2, MAGEB3, MAGEB6, MAGEC2,
MAGEC3, MAGED1, MAGED2, MAGED4B, MAGEF1, MAGEH1, MAGI1, MAGIX, MAGT1, MAIP1, MAJIN, MAK16, MAL, MALAT1, MAMLD1, MAMSTR, MAN2A2, MANBA, MANBAL, MANEA, MANF, MANSC1, MAOA, MAP1A, MAP1B,
MAP1LC3A, MAP1LC3B2, MAP1S, MAP2K3, MAP2K5, MAP3K1, MAP3K14, MAP3K19, MAP3K2, MAP3K20, MAP3K21, MAP3K3, MAP3K7, MAP3K9, MAP4K1, MAP4K4, MAP4K5, MAP6, MAP7, MAP7D2, MAP7D3, MAP9, MAPK10, MAPK12, MAPK14,
MAPK4, MAPK6, MAPK7, MAPK8IP1, MAPK8IP3, MAPK9, MAPKAP1, MAPKAPK5-AS1, MAPKBP1, MAPRE1, MAPRE2, MARCHF1, MARCHF10, MARCHF11, MARCHF4, MARCHF5, MARCHF6, MARCHF9, MARCKSL1, MARCO, MARK1, MARVELD1, MARVELD3, MAST1, MAST2,
MAST4, MASTL, MAT2A, MATCAP2, MATK, MATN2, MATN3, MATN4, MAU2, MAX, MB, MBD1, MBD3, MBIP, MBL2, MBLAC1, MBLAC2, MBNL1, MBNL3, MBOAT1, MBOAT2, MBOAT4, MBP, MBTD1, MBTPS2,
MC3R, MC5R, MCAT, MCC, MCCC1, MCCC2, MCEE, MCF2, MCF2L, MCFD2, MCM3, MCM3AP-AS1, MCMBP, MCMDC2, MCOLN3, MCPH1, MCTP1, MCTP2, MCU, MCUB, MCUR1, MDC1, MDFI, MDGA1, MDGA2,
MDH1B, MDK, MDM2, MDM4, ME3, MEA1, MEAF6, MEAK7, MECP2, MECR, MED10, MED17, MED20, MED21, MED22, MED23, MED24, MED28, MED29, MED30, MED31, MED6, MED7, MED8, MEDAG,
MEF2C, MEG3, MEGF11, MEGF9, MEI1, MEIOB, MEIOC, MEIS2, MEIS3P1, MEMO1, MEOX2, MEPE, MERTK, MEST, MET, METRN, METTL1, METTL13, METTL14, METTL15, METTL16, METTL17, METTL21A, METTL22, METTL25,
METTL9, MEX3A, MEX3D, MFAP4, MFGE8, MFHAS1, MFN1, MFN2, MFNG, MFSD11, MGARP, MGAT1, MGAT2, MGAT4A, MGAT4B, MGAT4C, MGC16142, MGC16703, MGC2889, MGC44328, MGC45800, MGC87042, MGRN1, MGST1, MGST3,
MIA2, MIA3, MIB1, MICAL1, MICB, MID1, MID1IP1, MIDEAS, MIEF1, MIEN1, MIER1, MIGA1, MILR1, MIMT1, MINDY4, MINPP1, MIOX, MIPOL1, MIR1-2, MIR100HG, MIR103A1, MIR103A2, MIR103B1, MIR103B2, MIR105-1,
MIR105-2, MIR106B, MIR107, MIR1178, MIR1182, MIR1185-2, MIR1193, MIR1197, MIR1200, MIR1205, MIR1206, MIR1207, MIR1234, MIR124-1, MIR1243, MIR1244-1, MIR1244-2, MIR1244-3, MIR1245A, MIR1247, MIR1250, MIR1251, MIR1252, MIR1253, MIR1256
